Organism: Homo sapiens
Source: MSigDB 2026.2.Hs, GO molecular function

Members (39):
DHRS3, AKR1D1, AKR7A2, AKR7L, DHRS4L2, DCXR, DHRS4L1, AKR1C8, AKR1C3, RDH13, RDH8, RDH14, AKR1C1, RDH11, AKR1A1, HSD11B1, RDH10, DHRS7, H6PD, AKR1C4, DHRSX, SPR, AKR1B15, AKR1B10, DHRS4,
KCNAB3, KCNAB1, CBR3, CBR1, KCNAB2, DHRS2, AKR7A3, AKR1B1, MIOX, AKR1C2, AKR1E2, ADH4, RDH12, DHRS1

Gene list: GOMF_ALCOHOL_DEHYDROGENASE_NADPPLUS_ACTIVITY
alcohol dehydrogenase (NADP+) activity
Exact source: GO:0008106
